Organism: Homo sapiens
Source: ChEA3 tissue library, innate immunity
Content: genes co-expressed with the factor in samples of this tissue

Co-expressed genes (300):
HOMER2, CD1B, MMP25, KIAA1671, ARHGAP10, SPINT2, FURIN, CD1E, CLIC2, SLC9A5, KCNK13, ESPNL, KCTD17, NPR1, DPP9, IL36R, CISH, QPRT, CCDC88B, TSC22D4, CD1A, ITPRIPL2, RAB33A, GRIN3B, TACSTD2,
CHFR, CREBL2, FHOD1, PITPNM1, TOR4A, MOCOS, KIFC2, FKBP1B, ICOSLG, SLC27A3, MAN1C1, FOXQ1, MRTFA, BATF3, MAP3K6, AL513523.1, AL513523.2, ALOX15, GPT, NUDT19P3, FCER2, GASK1A, CSNK1G2, TIFAB, AQP3,
NAGPA, HR, PXDC1, ITPRIPL1, TLE5, CLDN1, NCOR2, MIR1199, RRP1B, DENND1B, C1orf115, ETV3, TMEM45B, MAP3K14, ZNF707, MAP3K11, SLC30A4, CTNNAL1, PPP1R16A, RBMS2, GALNT18, IL1RAP, CMTM8, NXPH3, MAOA,
SNX8, DUOXA2, STK32C, MID2, TAL1, IL13RA1, ITIH6, GUCA1A, APOBR, TMEM102, NR4A3, CD74, DUOXA1, KCNQ1, MYO1C, RELB, TAPT1, LORICRIN, PPM1F, CST3, WNT5B, RAMP1, ZDHHC18, PHOSPHO1, ADAM12,
PALD1, KDM2B, CLEC10A, H6PD, ZNF710, GAS6, OTUD5, RHO, AKAP5, MAPK11, CRYBB3, CYP4F2, B3GNT6, GGTA1P, RP11-136C24.3, AUH, RFXAP, ADAMTSL4, TMEM273, EDEM1, FZD2, SLC12A9, DUOX1, FCER1A, CDR2L,
SLC66A2, ARHGAP31, CARD9, HYAL3, GSN, SEMA7A, SRF, APOL4, TPRN, PRSS3, FFAR4, HPS5, IL1R1, INF2, RAP1GAP, PRAG1, ISYNA1, CYP4Z1, SLC25A25, FOXE3, VDR, TRIM10, SYMPK, TMPRSS13, SNX33,
RHPN1, NET1, CTTNBP2, DUOX2, KCNK6, UTF1, BMAL2, CYTH1, STAT5A, GCSHP4, RP4-620F22.3, C8orf82, RP5-850E9.3, SSH3, CBR3, TGFA, LAMP3, IER5, LYPD3, NAAA, CEBPA, PLD2, XKR3, DEPP1, TPRG1,
PIGZ, SPN, CD83, DHRS11, RHOF, ATF5, SREBF1, SACK1G, DCANP1, PBXIP1, CXCR2P1, GPR157, EML3, PPP1R14A, CSF2RB, WDFY4, SIX5, AKT1S1, CCL22, PPP1R18, GMIP, TTYH2, AGPAT3, WDR1, NELFB,
MFSD6, TIAM1, BIRC3, RAB43, FMNL1, ASAP1, CCL17, MMP12, ZBTB22, FSCN1, OGFRL1, CNPPD1, TRABD2A, HLA-DRB1, ATXN1, CHRNE, RAB35, RRS1, RASL10A, SPRED2, FGL2, AC009133.22, PALLD, ARHGAP45, CSF2RA,
PPFIBP2, HDAC10, RFTN1, PLEC, DCAF15, CD86, CASZ1, NMNAT3, LSR, WIPF1, IKZF4, BAHD1, ADAM15, GADD45A, TSKS, TTC7A, HPS6, VPS9D1, RUFY4, BCL2L1, EVL, STAT5B, IL4R, PRSS36, SPINT1,
MYZAP, DUSP22, CDKN1A, CD226, RASAL1, ANO9, IL17REL, KB-1125A3.14, ZNF516, TMEM123, ZNF787, FMNL3, MINK1, TBC1D10A, KLF5, LRFN4, RAPGEF1, C3orf18, FBXL6, SYNGR2, MAP1S, ERCC6, VASH1, UBE2Z, PDLIM4,
MPTX1, SLCO5A1, TRPV1, TGFBR3L, ZBTB45, FOXJ2, PDE4A, ENTREP1, TBC1D13, DUXAP2, RP11-5A19.5, RASGRP3, GLS, ROGDI, SPR, CHST7, ARHGAP22, SACK1H, ZBTB38, TBC1D17, EPOP, ADAM8, HLX, BAP1, LY75

Transcription factor: ZBTB46 (zinc finger and BTB domain containing 46)
